# PTTG1 (PTTG1 regulator of sister chromatid separation, securin)

Organism: Homo sapiens
Source: RegNetwork

Targets (33):
- ANAPC10 (anaphase promoting complex subunit 10)
- DOCK1 (dedicator of cytokinesis 1)
- KDR (kinase insert domain receptor)
- DNAJA1 (DnaJ heat shock protein family (Hsp40) member A1)
- LGALS1 (galectin 1)
- ANAPC11 (anaphase promoting complex subunit 11)
- ANAPC4 (anaphase promoting complex subunit 4)
- RAC1 (Rac family small GTPase 1)
- XRCC6 (X-ray repair cross complementing 6)
- ANAPC5 (anaphase promoting complex subunit 5)
- ANAPC2 (anaphase promoting complex subunit 2)
- ANAPC13 (anaphase promoting complex subunit 13)
- ESPL1 (extra spindle pole bodies like 1, separase)
- TP53 (tumor protein p53)
- CDC26 (cell division cycle 26)
- TIMP2 (TIMP metallopeptidase inhibitor 2)
- FGF2 (fibroblast growth factor 2)
- S100A4 (S100 calcium binding protein A4)
- PTTG1IP (PTTG1 interacting protein)
- ANAPC7 (anaphase promoting complex subunit 7)
- ID3 (inhibitor of DNA binding 3)
- CDC16 (cell division cycle 16)
- CDC27 (cell division cycle 27)
- CDC23 (cell division cycle 23)
- CDC20 (cell division cycle 20)
- CDK1 (cyclin dependent kinase 1)
- RPS10 (ribosomal protein S10)
- CDC42 (cell division cycle 42)
- MYC (MYC proto-oncogene, bHLH transcription factor)
- ANAPC1 (anaphase promoting complex subunit 1)
- RHOA (ras homolog family member A)
- CCNB1 (cyclin B1)
- VEGFA (vascular endothelial growth factor A)
